Organism: Mus musculus
Source: miEAA, GO Annotations indirect mature

microRNAs (22):
- mmu-let-7b-5p
- mmu-miR-106a-5p
- mmu-miR-149-5p
- mmu-miR-17-5p
- mmu-miR-1941-5p
- mmu-miR-19b-3p
- mmu-miR-205-5p
- mmu-miR-20b-5p
- mmu-miR-223-3p
- mmu-miR-24-3p
- mmu-miR-301b-3p
- mmu-miR-3064-5p
- mmu-miR-3085-3p
- mmu-miR-3090-3p
- mmu-miR-3106-5p
- mmu-miR-326-3p
- mmu-miR-330-5p
- mmu-miR-340-5p
- mmu-miR-345-3p
- mmu-miR-712-5p
- mmu-miR-758-3p
- mmu-miR-92a-3p

microRNA set: negative regulation of low-density lipoprotein particle clearance (GO:0010989)
